GO term: rRNA (pseudouridine) methyltransferase activity
Species: Candida albicans SC5314
Database: Gene Ontology annotations
Description: Catalysis of the transfer of a methyl group from S-adenosyl-L-methionine to a pseudouridine residue in an rRNA molecule.
Identifier: GO:0070037
Parent terms: is a rRNA methyltransferase activity
Aspect: molecular function
Evidence codes: IBA biological aspect of ancestor

Genes annotated directly (1):
- NEP1 (18S rRNA pseudouridine methyltransferase): enables, IBA
